Organism: Mus musculus
Source: MSigDB 2026.2.Mm, Mammalian Phenotype Ontology

Members (10):
Ank1, Cd59b, Nckap1l, Nfe2l2, Pdgfrb, Prdx2, Prkab1, Slc20a1, Spta1, Sptb

Gene list: MP_SCHISTOCYTOSIS
the appearance of poikilocytes in the blood that owe their abnormal shape to fragmentation occurring as the cells flow through damaged small vessels
Exact source: MP:0000314
